Transcription factor: Mycn (Mycn proto-oncogene, bHLH transcription factor)
Organism: Mus musculus
Source: UniBind robust binding sites (part 3 of 4)
Method: ChIP-seq peaks with a well-placed motif match, within 1000 bases of a transcription start site; from most of the collection's experiments

Genes with a site, most supported first, continued:
Mir22hg, Prpf8, Rilp, Slc43a2, Inpp5k, Crk, Ywhae, Rflnb, Dbil5, Gemin4, Nxn, Abr, Bhlha9, Ssh2, Ankrd13b, Git1, Abhd15, Nufip2, Sez6, Flot2, Spag5, Pigs, Unc119, Sarm1, Poldip2,
Vma12, Nlk, Wsb1, Nf1, ENSMUSG00000084969, Utp6, Atad5, Rhot1, Rhbdl3, Zfp207, Psmd11, Myo1d, Gm38577, Tmem132e, Cct6b, Zfp830, Lig3, Gm11423, Rffl, Rad51d, AA465934, Pex12, Rasl10b, Mmp28, Dusp14,
Lhx1, Lhx1os, Chct1, Bcas3, Ints2, Tubd1, Rps6kb1, Vmp1, Ptrh2, Cltc, Ypel2, Smg8, Trim37, Gm11491, Ppm1e, ENSMUSG00000098641, ENSMUSG00000104896, ENSMUSG00000098925, ENSMUSG00000105115, Mtmr4, Supt4a, Mks1, Dynll2, Vezf1, ENSMUSG00000018378,
ENSMUSG00000108634, Msi2, C030037D09Rik, Akap1, Scpep1, Coil, Dgke, Nog, ENSMUSG00000085798, Pctp, Cox11, Stxbp4, Tom1l1, Spata20, Lrrc59, Mrpl27, Eme1, Samd14, Pdk2, Dlx3, Dlx4, Dlx4os, Kat7, Gm11520, Fam117a,
Gm11521, Spop, Ngfr, Phb1, Zfp652, Zfp652os, ENSMUSG00000085578, 4833417C18Rik, Igf2bp1, Gm29202, Gm37179, Atp5mc1, ENSMUSG00000078706, Snx11, Cbx1, ENSMUSG00000081249, Copz2, Mir152, Pnpo, Sp2, Scrn2, Tbx21, Mrpl45, ENSMUSG00000047988, Srcin1,
ENSMUSG00000085586, ENSMUSG00000093004, Mllt6, Psmb3, Lasp1, Fbxl20, Pgap3, Erbb2, Ikzf3, Ormdl3, Thra, Msl1, Gm12359, Casc3, Rara, Hap1, Fkbp10, Acly, Cnp, Dnajc7, Nkiras2, Kat2a, Kcnh4, Stat5b, Mlx,
Retreg3, Tubg1, Plekhh3, Vps25, Wnk4, Rundc1, Gm27029, Ptges3l, Rpl27, ENSMUSG00000065820, Rdm1, ENSMUSG00000065767, Arl4d, Dhx8, Mpp3, Nags, ENSMUSG00000087339, Lsm12, Hdac5, Mir8101, Hrob, Atxn7l3, Fzd2, Eftud2, Dnaaf19,
Kif18b, Plcd3, Acbd4, Fmnl1, Rprml, Gosr2, C130046K22Rik, Wnt9b, Arf2, Crhr1, Mapt, Cdc27, Myl4, Itgb3, Mettl2, Tlk2, ENSMUSG00000099681, Mrc2, LOC115487808, Marchf10, Cyb561, Gm9910, Ace, Dcaf7, Map3k3,
Limd2, ENSMUSG00000075480, Strada, Ftsj3, Psmc5, Tcam1, Ern1, Ddx5, Cep95, Gm11712, Cacng4, ENSMUSG00000087184, Amz2, Fam20a, Abca5, Map2k6, Sox9, ENSMUSG00000087259, Slc39a11, Cog1, Sdk2, Rpl38, Ttyh2, Dnai2, Kif19a,
Gprc5c, Nherf1, Nat9, Slc38a12, Fads6, Hid1, Cdr2l, Mrpl58, Kctd2, Atp5pd, Nup85, Gga3, Mrps7, Mif4gd, Slc25a19, Grb2, Tmem94, Llgl2, H3f3b, Unk, Wbp2, Trim47, Fbf1, Acox1, Ten1,
Galr2, Exoc7, Foxj1, Rnf157, Prpsap1, Sphk1, Sphkos, Ube2o, Rhbdf2, Snhg16, Snord1c, Mxra7, Mfsd11, Mgat5b, Gm11732, Gm34418, Tmc6, Syngr2, Gm20708, Socs3, Pgs1, Cyth1, Cant1, Rbfox3, Cbx2,
Cbx4, Gaa, Mir1932, Rnf213, Endov, A930037H05Rik, Nptx1, Gm11762, Gm11766, Baiap2, Gm11767, Aatk, ENSMUSG00000093075, Tepsin, Ndufaf8, Bahcc1, ENSMUSG00000085501, Faap100, Nploc4, Oxld1, Ccdc137, Slc25a10, ENSMUSG00000086929, Gcgr, ENSMUSG00000084983,
Sirt7, Mir6936, ENSMUSG00000053613, Notum, Dcxr, Ccdc57, Slc16a3, Csnk1d, Tex19.1, Narf, Rab40b, Mir7236, Fn3k, Tbcd, Zfp750, Metrnl, Ptchd3, Gm15643, Dtnb, Efr3b, Adcy3, Cenpo, Ptrhd1, Ncoa1, Wdcp,
Mfsd2b, Atad2b, Klhl29, ENSMUSG00000112694, Rhob, Matn3, Cyria, ENSMUSG00000097627, Mycn, Nbas, Lratd1, Trib2, ENSMUSG00000097580, E2f6, Nol10, ENSMUSG00000114024, Hpcal1, Gm49326, Gm9229, Zfp996, ENSMUSG00000113570, Gm49697, Asap2, Cpsf3, ENSMUSG00000062352,
Grhl1, Mboat2, 2900060N12Rik, Id2, Sox11, Rps7, Adi1, Trappc12, Pxdn, Sntg2, Tmem18, Sh3yl1, Acp1, Dld, Cbll1, Gm29541, Slc26a4, Polr1f, Ahr, Gm48236, Tspan13, Crppa, ENSMUSG00000091007, Meox2, Dock4,
Zfp277, Dnajb9, Mir5627, Pnpla8, Gm47096, Nrcam, Stxbp6, Nova1, Foxg1, Coch, ENSMUSG00000064663, 1700031P21Rik, ENSMUSG00000064489, Npas3, Gm47552, Sptssa, Eapp, Snx6, Mettl28, Srp54a, Ppp2r3c, Prorp, Psma6, Insm2, Brms1l,
Foxa1, Gemin2, Trappc6b, Gm527, Fkbp3, Fancm, Gm47870, Mis18bp1, Rpl10l, Mdga2, Mgat2, Rpl36al, Dnaaf2, 9330151L19Rik, Gm49383, Klhdc1, Nemf, ENSMUSG00000099250, ENSMUSG00000105145, ENSMUSG00000105398, Sos2, Sav1, Trim9, ENSMUSG00000112945, Tmx1,
Psma3, Rtn1, Dhrs7, 4930447C04Rik, Six1, Six4, Trmt5, Slc38a6, Cdc50b, Prkch, Gm8075, Syt16, Sertad4b-ps, Ppp2r5e, Sgpp1, Syne2, Mthfd1, Gm47525, Zbtb25, Hspa2, ENSMUSG00000073000, Sptb, Rab15, Fntb, Plek2,
Tmem229b, Plekhh1, Pigh, Vti1b, ENSMUSG00000112545, Gm47765, Dcaf5, Exd2, Galnt16, ENSMUSG00000097801, Slc8a3, Ttc9, Pcnx1, Rgs6, Dcaf4, Rbm25, Acot2, Acot1, Acot6, Pnma1, Fam161b, Coq6, Rnf113a2, Aldh6a1, Lin52,
Syndig1l, Ltbp2, Fcf1, Arel1, Ylpm1, Eif2b2, Mlh3, Nek9, Fos, Jdp2, Gm47863, Vash1, Zdhhc22, Ahsa1, Vipas39, ENSMUSG00000106561, Sptlc2, Adck1, Gm5655, Flrt2, Kcnk10, Foxn3, Gm26839, Efcab11, Tdp1,
Gpr68, Ppp4r3a, Trip11, ENSMUSG00000093579, Slc24a4, Gm16339, Rin3, Ubr7, Gon7, Gm28051, Gm20604, Unc79, Otub2, Ddx24, Ppp4r4, Gsc, ENSMUSG00000114826, Dicer1, Tcl1, Tunar, D430019H16Rik, Bdkrb2, Atg2b, Gskip, Vrk1,
Bcl11b, Ccnk, Setd3, Hhipl1, ENSMUSG00000097847, Eml1, Gm16596, Mir345, Wars1, Wdr25, Dlk1, Mir770, Ppp2r5c, Dync1h1, Gm35558, Hsp90aa1, Wdr20, Gm26912, Zfp839, Ankrd9, Rcor1, Ckb, Klc1, Zfyve21, Xrcc3,
Mir203, Kif26a, Akt1, Clba1, Nudt14, ENSMUSG00000097476, Btbd6, Mta1, Crip2, Tedc1, Tmem121, Gm48079, Ptprn2, Sp4, Sp8, Itgb8, ENSMUSG00000096107, Net1, ENSMUSG00000053499, Wdr37, Zmynd11, Heatr1, Lyst, Ggps1, Arid4b,
Psma2, Mrpl32, AW209491, Rala, ENSMUSG00000113528, Yae1d1, Gm48778, Amph, Sfrp4, Elmo1, Zscan12, ENSMUSG00000082396, H2ac13, H2bc13, ENSMUSG00000105014, H4c11, Mir1983, Zfp184, Gm11280, Pom121l2, H2bc12, H2ac12, ENSMUSG00000104608, ENSMUSG00000113440, H3c7,
H3c6, H2bc4, H2ac6, ENSMUSG00000104997, H1f2, H3c3, H2bc3, H2ac5-ps, ENSMUSG00000106595, ENSMUSG00000085603, BC005537, Aldh5a1, ENSMUSG00000086448, Mrs2, Nrsn1, Cdkal1, Uqcrfs1, Dusp22, Foxc1, Gmds, ENSMUSG00000113965, Nqo2, Ripk1, Serpinb6a, Tubb2a,
Tubb2b, Psmg4, Slc22a23, Gm15908, Rpp40, Gm48746, Riok1, Cage1, Dsp, ENSMUSG00000103789, Snrnp48, ENSMUSG00000114638, Bloc1s5, Gm47400, Slc35b3, ENSMUSG00000096932, Smim13, ENSMUSG00000100071, Hivep1, Gfod1, Sirt5, Jarid2, Dtnbp1, Mylip, 5033430I15Rik,
Atxn1, Rbm24, Fam8a1, Kif13a, Tpmt, Kdm1b, Gm37238, Fam120a, Bicd2, Ippk, Iars1, Fbxw17, Shc3, Cks2, Nfil3, Drd1, Gm48623, Thoc3, Higd2a, Nop16, Cltb, Faf2, Gprin1, Unc5a, Uimc1,
Mxd3, Prr7, Pdlim7, Caml, Ddx46, Txndc15, Cxcl14, Spock1, Naa35, Gm46419, Isca1, ENSMUSG00000089875, Tut7, ENSMUSG00000114354, Habp4, Cdc14b, Prxl2c, Cdk20, ENSMUSG00000113696, ENSMUSG00000110393, Zfp759, Zfp748, 9430065F17Rik, Zfp729a, ENSMUSG00000114923,
Gm48894, Fastkd3, Mtrr, Adcy2, ENSMUSG00000113121, Ube2ql1, Ice1, Irx2, ENSMUSG00000093587, Ndufs6, Mrpl36, Slc12a7, Tppp, Gm15912, Ahrr, Pdcd6, Sdha, Ccdc127, Gm47469, Gm46430, Rfesd, Gpr150, Arsk, Skic3, Mctp1,
Slf1, 2210408I21Rik, Nr2f1os, Lysmd3, Polr3g, Mblac2, Ccnh, Rasa1, Rps23, Ssbp2, Zcchc9, Serinc5, Homer1, Arsb, Gm47210, Lhfpl2, Scamp1, ENSMUSG00000114056, Gm48287, Aggf1, F2rl1, F2r, Iqgap2, Sv2c, Gcnt4,
Fam169a, Hexb, ENSMUSG00000097932, Lncenc1, Tnpo1, ENSMUSG00000103545, Serf1, ENSMUSG00000097022, Ocln, Rad17, ENSMUSG00000052293, ENSMUSG00000078941, Ccdc125, Cdk7, Gm54655, Mast4, Erbin, Trappc13, Trim23, Shld3, Adamts6, Rgs7bp, Rnf180, Gm48684, Ercc8,
Ndufaf2, Depdc1b, ENSMUSG00000090358, Plk2, Map3k1, Il6st, Slc38a9, Mtrex, Dhx29, Ccno, Arl15, Fst, Gm47040, Mocs2, Parp8, Emb, Gm17509, Hcn1, Mrps30, ENSMUSG00000097411, Nnt, ENSMUSG00000116207, Zbtb35, Gm3667, Flnb,
Abhd6, Rpp14, Ptprg, Thoc7, Gm48860, Gm47794, Ngly1, Rarb, Gm48162, Thrb, Rpl15, Nkiras1, Ube2e1, Nid2, Rtraf, Anxa7, Usp54, ENSMUSG00000099966, Sec24c, Zswim8, Ndst2, Vcl, 4930519K11Rik, Dlg5, Polr3a,
Rps24, Gm26660, Zmiz1, Gm47920, Anxa11, Slmap, Arf4, ENSMUSG00000090861, Pde12, ENSMUSG00000096052, Mir7672, Il17rd, Ccdc66, Cacna2d3, Il17rb, Chdh, Cacna1d, Prkcd, Rft1, Stimate, Sh3bp5, Eaf1, Hacl1, Btd, Gm49387,
Dph3, Oxnad1, Timm23, Parg, ENSMUSG00000115523, Gm49032, Grid1, Tspan14, Txndc16, Gpr137c, Styx, Fermt2, Bmp4, Cdkn3, Samd4, ENSMUSG00000115100, Gch1, Wdhd1, Socs4, Gm49150, Atg14, ENSMUSG00000021846, Tmem260, ENSMUSG00000087756, Armh4,
Gm37194, Ccnb1ip1, Tep1, Gm26782, Rnase4, Ang, Ndrg2, Arhgef40, Chd8, Tox4, Rab2b, Mettl3, Abhd4, Oxa1l, Lrp10, ENSMUSG00000115767, Ajuba, Cdh24, Gm17606, Acin1, 1700123O20Rik, Rnf212b, Homez, Slc22a17, Efs,
Ap1g2, Jph4, Dhrs4, Carmil3, Pck2, Irf9, Gmpr2, Nedd8, Ltb4r2, Nynrin, Rnf17, Pspc1, Zmym5, 2410022M11Rik, Zmym2, Gm8971, Cryl1, Lats2, Gm49361, Ska3, Mrpl57, Fgf9, Shisa2, Nup58, Mtmr6,
Amer2, Tnfrsf19, ENSMUSG00000115627, Ebpl, ENSMUSG00000102151, Dleu7, Rnaseh2b, Fam124a, Wdfy2, Mir8098, Ctsb, Tdh, Xkr6, ENSMUSG00000087652, Mir124a-1, Mir3078, Kif13b, Extl3, Zfp395, Gm48449, Elp3, Pbk, Esco2, Ccdc25, Ephx2,
Dpysl2, Gm5464, Pnma2, Bnip3l, Ppp2r2a, Dock5, Chmp7, Tnfrsf10b, 9930012K11Rik, Ppp3cc, Lgi3, Hr, Itm2b, Sucla2, Rubcnl, Zc3h13, Slc25a30, Ccdc122, Lacc1, Enox1, Vwa8, Rgcc, Kbtbd7, Kbtbd6, Gm9748,
Pcdh17, Diaph3, Klf12, Tbc1d4, Uchl3, Lmo7, ENSMUSG00000053821, Mir5130, Kctd12, Mycbp2, Slain1, ENSMUSG00000093192, Ndfip2, ENSMUSG00000115548, 4930449E01Rik, Slitrk5, Gpc5, Gpc6, Cldn10, Dzip1, Dnajc3, Uggt2, Gm16835, Hs6st3, Rap2a,
Gm5089, Zic5, Tmtc4, Fbxo4, Prkaa1, Ptger4, Nup155, Cplane1, Nipbl, Amacr, Rxfp3, Sub1, Golph3, 1810049J17Rik, Cdh6, Basp1, Gm5468, Myo10, Retreg1, Zfp622, Marchf11, Fbxl7, Ank, Otulinl, Trio,
Ankrd33b, Ropn1l, Gm49208, Gm32618, Cpq, Tspyl5, Laptm4b, Matn2, Kcns2, Stk3, Osr2, Cox6c, Rnf19a, Ankrd46, Ncald, ENSMUSG00000097679, Rrm2b, Dpys, Zfpm2, Trps1, Mir1907, Rad21, Mal2, Taf2, Gm9920,
Sntb1, Derl1, Zhx1, Gm29394, Ntaq1, Fbxo32, Gm15943, Tyw2, Ndufb9, Tatdn1, Lratd2, Myc, Adcy8, Efr3a, Gm27242, Khdrbs3, Trappc9, Dennd3, Mroh5, Adgrb1, ENSMUSG00000093340, Them6, Ly6k, Ly6e, Zfp41,
Rhpn1, Mafa, Naprt, Pycr3, Zfp707, Nrbp2, Grina, Exosc4, Sharpin, Maf1, Hsf1, Bop1, Dgat1, Scrt1, Catsperq, Tonsl, Zftraf1, Slc33a2, Lrrc14, Recql4, Lrrc24, Zfp251, Zfp7, Gm49527, Commd5,
Zfp647, Gm35933, Rbfox2, Txn2, Pvalb, Tst, Sstr3, Elfn2, Mfng, Card10, Gga1, Sh3bp1, Gm49510, Triobp, Mir6956, H1f0, Gm49544, Ankrd54, Eif3l, Micall1, Maff, Csnk1e, Ddx17, Dnal4, Nptxr,
Apobec3, Cbx7, Pdgfb, Tab1, Mgat3, Mief1, Tnrc6b, Gm49512, Sgsm3, Mrtfa, 4930483J18Rik, Ep300, ENSMUSG00000080527, ENSMUSG00000103520, L3mbtl2, Zc3h7b, Tob2, Gm49476, Mei1, Shisa8, Poldip3, Rnu12, Cyb5r3, Gm49463, Pacsin2,
Sult4a1, Pnpla3, Mir6392, Samm50, Prr5, Phf21b, 5031439G07Rik, Ribc2, Smc1b, Fbln1, Wnt7b, AU022754, Lncppara, Ppara, Cdpf1, Pkdrej, Brd1, Creld2, Alg12, Mov10l1, Selenoo, Tubgcp6, Ppp6r2, Sbf1, Adm2,
Cimap1b, Chkb, ENSMUSG00000079242, Gm44502, Mapk8ip2, C230037L18Rik, ENSMUSG00000118456, ENSMUSG00000086602, Rabl2, Alg10, Mir7648, Cpne8, Slc2a13, Lrrk2, Cntn1, Gxylt1, Zcrb1, Pphln1, Adamts20, Pus7l, Irak4, Twf1, ENSMUSG00000097643, Gm17546, 4833422M21Rik,
Arid2, Slc38a4, Pced1b, Amigo2, Hdac7, Pfkm, Ccnt1, ENSMUSG00000091050, Cacnb3, Fkbp11, Wnt1, Ddn, ENSMUSG00000097414, Prkag1, Kmt2d, Rhebl1, Gm49442, Lmbr1l, Tuba1a, Gm49450, Tuba1c, Troap, Gm34284, C1ql4, Fmnl3,
Tmbim6, Nckap5l, Bcdin3d, Racgap1, Asic1, Gpd1, Lima1, Gm49494, Larp4, ENSMUSG00000100084, Dip2b, Letmd1, ENSMUSG00000097827, Csrnp2, Pou6f1, Gm49492, Dazap2, ENSMUSG00000097093, Smagp, Galnt6, Scn8a, Tmdd1, Acvr1b, Atg101, Spryd3,
Soat2, Rarg, Myg1, ENSMUSG00000088286, Sp1, Calcoco1, Hoxc13, Hoxc12, Cbx5, Zfp385a, Pde1b, Zfp174, Naa60, Gm20695, ENSMUSG00000005983, Ift38, ENSMUSG00000103481, Crebbp, Glis2, Dnaja3, Nmral1, Mgrn1, Rogdi, Gm41414, Carhsp1,
Gm25805, Rpl39l, Emp2, Nubp1, Dexi, Clec16a, Socs1, Litaf, Txndc11, ENSMUSG00000076258, Snx29, Cpped1, Ercc4, Mrtfb, A930007A09Rik, Ntan1, ENSMUSG00000099314, Nde1, Cep20, Snai2, Prkdc, Mcm4, Cebpd, Spidr, Dnm1l,
Fgd4, Top3b, 2610318N02Rik, Mir130b, Mir301b, Ube2l3, Tmem191, Lztr1, Smpd4, Ccdc74a, Med15, Klhl22, ENSMUSG00000116777, Fam246a, Dgcr2, Gm20518, Slc25a1, Dgcr6, Prodh, Rtn4r, Zdhhc8, Ranbp1, Trmt2a, Dgcr8, Arvcf,
Comt, Txnrd2, Gnb1l, Rtl10, Septin5, Hira, Mrpl40, B3gnt5, Map6d1, ENSMUSG00000116913, Ap2m1, Abcf3, Gm15760, Vwa5b2, Gm49748, Alg3, Eef1akmt4, Eef1ece2, Psmd2, Fam131a, Clcn2, Chrd, Ephb3, Vps8, 2510009E07Rik,
Liph, Senp2, Etv5, Dgkg, Snord2, St6gal1, BC106179, Lpp, Fgf12, 4632428C04Rik, Hes1, ENSMUSG00000097621, Tmem44, Lsg1, Fam43a, Acap2, Gm46560, Pigz, Gm49731, Pigx, Cep19, Nrros, Rnf168, Dynlt2b, Slc51a,
Tnk2, Iqcg, Rpl35a, Osbpl11, Slc12a8, Heg1, Itgb5, Umps, Gm15829, Ccdc14, Hacd2, ENSMUSG00000116840, Sec22a, Sema5b, Hspbap1, Kpna1, ENSMUSG00000086324, Rabl3, Gtf2e1, Ndufb4, Cox17, ENSMUSG00000095464, Timmdc1, Arhgap31, Lsamp,
4932412D23Rik, Ccdc191, Qtrt2, Zdhhc23, Usf3, Boc, Mir3081, Gtpbp8, Plcxd2, Nectin3, Morc1, Cblb, Alcam, Nxpe3, Rpl24, Gm28037, ENSMUSG00000102101, Tfg, Gm8938, ENSMUSG00000097896, Dcbld2, ENSMUSG00000086827, St3gal6, Cpox, Cldnd1,
Nsun3, Zfp654, Cggbp1, Chmp2b, Robo2, Nrip1, Usp25, Adamts1, Ltn1, Cct8, B130034C11Rik, Grik1, Tiam1, Eva1c, Olig1, Ifnar2, Il10rb, Itsn1, Atp5po, ENSMUSG00000087190, Mrps6, Slc5a3, Gm49711, Rcan1, Gm49725,
Setd4, Cbr1, Cbr3, ENSMUSG00000097768, Hlcs, Pigp, Ttc3, Vps26c, Dyrk1a, Ets2, 1600002D24Rik, Psmg1, Brwd1, ENSMUSG00000117289, Hmgn1, Ripk4, Prdm15, C2cd2, ENSMUSG00000023795, ENSMUSG00000116838, Tfb1m, 1700102H20Rik, Zdhhc14, Snx9, Synj2,
Dynlt1a, Dynlt1f, Rsph3b, Gm49719, Tagap1, ENSMUSG00000023809, Fndc1, Rsph3a, Gm1604a, Sft2d1, 4930506C21Rik, Gm49987, Prr18, T2, Pde10a, ENSMUSG00000117227, Prkn, Pacrg, Airn, Igf2r, Pnldc1, Acat2, Sod2, Dact2, Gm34510,
Smoc2, ENSMUSG00000092577, Phf10, Dll1, Gm7177, Chd1, Lnpep, Zfp948, Zfp229, Zfp946, 6330415G19Rik, Zfp13, Hcfc1r1, Thoc6, Tnfrsf12a, Paqr4, Flywch1, Gm16275, Elob, Prss41, ENSMUSG00000117488, Kctd5, Pdpk1, Atp6v0c, ENSMUSG00000085185,
Ntn3, Tedc2, Ccnf, Mlst8, Caskin1, Nherf2, Npw, Syngr3, Igfals, Spsb3, Nubp2, Mrps34, Eme2, Nme3, Mapk8ip3, Clcn7, Unkl, Tsr3, Gnptg, ENSMUSG00000117437, Sox8, Cerox1, Gm50312, Fbxl16, Jmjd8,
Wdr90, Rab11fip3, Pgap6, Mrpl28, ENSMUSG00000117551, Neurl1b, Bnip1, Phf1, Mir3083, Syngap1, Ggnbp1, Grm4, Hmga1, Gm49774, Smim29, ENSMUSG00000116884, Nudt3, Gm49741, Rps10, ENSMUSG00000087387, Gm49804, Ilrun, Snrpc, Bltp3a, Taf11,
Gm49801, Anks1, Tcp11, Gm50238, Scube3, Zfp523, ENSMUSG00000117171, ENSMUSG00000002250, Fance, Tead3, Fkbp5, ENSMUSG00000066170, ENSMUSG00000097714, Lhfpl5, Srpk1, Mapk14, Brpf3, Gm49864, Kctd20, ENSMUSG00000117080, ENSMUSG00000117050, Cpne5, Ppil1, Gm50068, BC004004,
ENSMUSG00000117575, Gm26885, Gm36199, Pim1, Mdga1, ENSMUSG00000118382, ENSMUSG00000118119, Gm50242, Gm38099, Pknox1, ENSMUSG00000093323, Gm50455, Sik1, ENSMUSG00000097305, Zfp871, ENSMUSG00000091968, Gm50051, Gm50050, Cyp4f41-ps, Zfp472, Zfp81, Hnrnpm, Ndufa7, Rps28, Cd320,
Kifc1, Rgl2, B3galt4, H2-K1, Ring1, Mir219a-1, Gm26940, Mir219c, Hsd17b8, Slc39a7, Rxrb, Gm20427, Gm50336, Gm20496, Rnf5, Agpat1, Ppt2, Gm20460, Atf6b, Dxo, Whr1, Nelfe, Skic2, Lsm2, ENSMUSG00000073415,
Sapcd1, Ddah2, Abhd16a, Csnk2b, Gpank1, D17H6S53E, Gm20522, Bag6, Prrc2a, Gm17705, Mir6973a, Atp6v1g2, Nfkbil1, Ddx39b, Gm22589, H2-D1, Ddr1, Mdc1, Nrm, Ppp1r18, ENSMUSG00000087443, Dhx16, 2310061I04Rik, Gm16279, Mrps18b,
Ppp1r10, Abcf1, Gnl1, Prr3, ENSMUSG00000092368, H2-T13, Trim39, Trim26, Zfp57, Gabbr1, ENSMUSG00000118642, Ptchd4, Tnfrsf21, Slc25a27, Cyp39a1, Enpp5, Enpp4, Aars2, Gm16172, Mrpl14, Tmem63b, 1600014C23Rik, Gtpbp2, Srf, Ptk7,
Mrpl2, Klc4, Rrp36, Pex6, Ubr2, Trerf1, Mrps10, Ccnd3, Tomm6, Tomm6os, Mdfi, ENSMUSG00000084288, Nfya, Oard1, Daam2, Kif6, Rftn1, Dazl, Plcl2, Satb1, ENSMUSG00000103753, Kat2b, St6gal2, Zfp119a, Zfp959,
Chaf1a, Sema6b, Tnfaip8l1, Dpp9, Ticam1, Kdm4b, Safb2, Safb, Micos13, Rpl36, Catsperd, Ndufa11, Alkbh7, ENSMUSG00000109739, Trip10, Efna5, Fer, A930002H24Rik, Pja2, Rab31, Ppp4r1, Twsg1, Ddx11, Mtcl1, Gm49937,
Gm49941, Ptprm, Lama1, L3mbtl4, Epb41l3, Zbtb14, ENSMUSG00000117069, ENSMUSG00000117053, Dlgap1, ENSMUSG00000097282, Gm20703, Myl12b, Myl12a, Gm49909, Lpin2, Smchd1, Ypel5, Lclat1, Slc30a6, Yipf4, Ltbp1, Crim1, ENSMUSG00000117648, Heatr5b, Gpatch11,
Eif2ak2, Qpct, Hnrnpll, Dhx57, Morn2, Arhgef33, Gm10190, Sos1, Map4k3, ENSMUSG00000054957, Pkdcc, Mta3, ENSMUSG00000117431, ENSMUSG00000117393, Ppm1b, 1110020A21Rik, Six3, Gm28528, Six2, Srbd1, Prkce, Epas1, Rhoq, Socs5, Ttc7,
4833418N02Rik, Stpg4, Msh2, Fbxo11, Ppp1r21, ENSMUSG00000073367, ENSMUSG00000071033, ENSMUSG00000105477, Crem, Gm6225, Cul2, Bambi, Map3k8, 4833419F23Rik, Gm50096, Mtpap, Jcad, Zeb1, ENSMUSG00000063087, ENSMUSG00000103138, Gm18763, Wac, ENSMUSG00000117505, Rock1, Greb1l,
Cables1, Mir1901, ENSMUSG00000097440, Ttc39c, Gm49970, Zfp521, Psma8, Kctd1, Cdh2, Dsg2, B4galt6, Rnf125, Garem1, Klhl14, 4930426D05Rik, Nol4, Zfp397, Zscan30, Ino80c, Galnt1, Fhod3, ENSMUSG00000054745, Tpgs2, AW554918, Celf4,
Slc25a46, ENSMUSG00000092124, Ammecr1l, Polr2d, Gm26533, Wdr33, Lims2, Ercc3, Bin1, ENSMUSG00000097413, Stard4, Epb41l4aos, Gm23639, Epb41l4a, Gm50265, Apc, Gm10548, Srp19, Reep5, Fam13b, Brd8, Kif20a, Cdc23, Gfra3, Kdm3b,
Reep2, Etf1, Sil1, Gm50149, Paip2, Gm50163, Prob1, Spata24, Gm50318, Ube2d2a, Cxxc5, Gm41693, Nrg2, Cystm1, Hbegf, Tmco6, Ndufa2, Ik, Dnd1, Hars1, Hars2, Pcdhac1, Pcdhga1, Gm37118, Pcdhgc3,
Hdac3, Rell2, Arap3, Pcdh1, Rnf14, Ndfip1, Spry4, ENSMUSG00000118257, Arhgap26, Gm15334, Prelid2, Lars1, Rbm27, Gm4013, Gpr151, Stk32a, Dcp2, Mcc, A930012L18Rik, Ythdc2, Kcnn2, ENSMUSG00000118074, Pggt1b, Ccdc112, Fem1c,
Ticam2, Sema6a, Dmxl1, Tnfaip8, Hsd17b4, Sncaip, Snx2, Snx24, Cep120, Csnk1g3, Gramd2b, Phax, Aldh7a1, Marchf3, C330018D20Rik, Fbn2, Chsy3, Dctn4, Rbm22, Ndst1, ENSMUSG00000093026, Mir378a, Ppargc1b, Csnk1a1, Mir145a,
Ablim3, Napg, Piezo2, Onecut2, Fech, Nars1, Nedd4l, ENSMUSG00000114210, Lman1, Chmp1b, Gm50169, Mppe1, Tubb6, Spire1, Psmg2, Cep76, Ptpn2, Cep192, 4930549G23Rik, Ldlrad4, Tcf4, Mbd2, Elac1, Me2, Mapk4,
Gm9925, Ska1, Cxxc1, Mbd1, Smad7, Gm20544, Ctif, Ier3ip1, ENSMUSG00000117732, Hdhd2, Pias2, St8sia5, ENSMUSG00000073532, Pstpip2, Setbp1, Pard6g, Kcng2, D330025C20Rik, Nfatc1, Atp9b, Sall3, Gm27239, Zfp516, Gm50421, Ptgr3,
Gm37216, Zfp407, Cndp2, Timm21, Socs6, Tmx3, Cpt1a, Ppp6r3, Lrp5, ENSMUSG00000117739, Ndufv1, Gstp1, Tmem134, Aip, ENSMUSG00000097233, Ppp1ca, Gm50251, Kdm2a, Pcx, Rce1, Top6bl, Rbm4, Ccs, Ccdc87, Ctsf,
Dpp3, Slc29a2, Cd248, Yif1a, Cnih2, ENSMUSG00000118263, Sart1, ENSMUSG00000117959, Ccdc85b, Snx32, Ovol1, ENSMUSG00000117861, Ap5b1, Znrd2, Gm50387, Gm37376, Dpf2, Gm42067, Pola2, Syvn1, Znhit2, Snx15, Cdc42bpg, ENSMUSG00000079467, Rasgrp2,
Rps6ka4, Esrra, Kcnk4, Gpr137, Bad, Plcb3, Ppp1r14b, Stip1, Mark2, Zfta, Mir6991, Rtn3, Plaat5, Gm25855, Gm25894, ENSMUSG00000108414, Nxf1, Tmem223, Tmem179b, Uqcc3, Snora57, 1810009A15Rik, Mir5136, Gm49416, Ganab,
Tut1, Ahnak, ENSMUSG00000100141, Incenp, ENSMUSG00000118100, Gm50324, Rab3il1, Fads2, Fen1, Tmem258, Syt7, Lrrc10b, Sdhaf2, Cpsf7, Tmem216, Tkfc, Ddb1, Vps37c, Prpf19, Ccdc86, Mrpl16, Osbp, Tle4, Vps13a, ENSMUSG00000046388,
Gcnt1, Ostf1, Nmrk1, 1110059E24Rik, Abhd17b, C330002G04Rik, 2410080I02Rik, Tjp2, Pip5k1b, ENSMUSG00000117979, Dmrt3, Vldlr, Rfx3, Slc1a1, Ak3, Plgrkt, Brd10, Gm50373, Gldc, Prkg1, Atad1, Pten, A830019P07Rik, Gm47735, Hectd2,
Ppp1r3c, Fgfbp3, A330032B11Rik, Hhex, Gm38345, Fra10ac1, Slc35g1, Plce1, Noc3l, Pdlim1, Cc2d2b, Lcor, Arhgap19, Frat1, Rrp12, Pgam1, Mms19, Ubtd1, Hoga1, Avpi1, Marveld1, Zfyve27, Golga7b, Crtac1, Cnnm1,
Gm47936, Got1, ENSMUSG00000092250, Cutc, Cox15, Dnmbp, Cpn1, Erlin1, Chuk, Bloc1s2, Sema4g, Sfxn3, ENSMUSG00000117848, Fbxw4, Fgf8, Armh3, 4930505N22Rik, Pitx3, Psd, Sufu, Arl3, Sfxn2, Cnnm2, Pcgf6, Taf5,
Slk, Sfr1, Gsto1, Sorcs3, Dusp5, Gm50394, Gm50402, Acsl5, Casp7, Adrb1, Tdrd1, Ablim1, Fhip2a, B230217O12Rik, Trub1, Rab11fip2, ENSMUSG00000091378, ENSMUSG00000043623, Fam204a, Prlhr, Cacul1, ENSMUSG00000092655, Eif3a, Prdx3, Fam107b,
Prpf18, Bend7, Optn, Ccdc3, Camk1d, Nudt5, Cdc123, Dhtkd1, Upf2, Proser2, Taf3, ENSMUSG00000103570, Atp5f1c, Kin, Sfmbt2, Gm13261, Prkcq, Il15ra, Ankrd16, Fbh1, Itga8, Rsu1, Gm13270, Stam, Stamos,
Cacnb2, ENSMUSG00000075525, Arl5b, Nsun6, Mir7655, 4930426L09Rik, Pip4k2a, 4921504E06Rik, Gm13377, Enkur, Thnsl1, Yme1l1, Mastl, Cacna1b, Nsmf, ENSMUSG00000092845, Tubb4b, Rnf208, Ndor1, Tmem203, Man1b1, Uap1l1, Entpd2, Abca2, Traf2,
Ajm1, Tmem250, Lhx3, Gpsm1, Dnlz, ENSMUSG00000086779, Inpp5e, Notch1, Surf6, Med22, Rpl7a, Gm23969, Surf2, Surf1, Surf4, Stkld1, Fam163b, Rxra, Col5a1, ENSMUSG00000085766, Olfm1, Ralgds, Barhl1, Ttf1, Ntng2,
6530402F18Rik, Med27, Rapgef1, Slc27a4, Cercam, Gle1, Kyat1, Sh3glb2, Dolpp1, Tor1a, BC005624, Usp20, Ass1, Exosc2, Gm13427, LOC139307843, Fibcd1, Aif1l, ENSMUSG00000050592, Dnm1, Bbln, Slc25a25, Naif1, Dpm2, St6galnac4,
Ak1, Cdk9, Mir2861, Mir3960, 6330409D20Rik, Niban2, Gm13523, Slc2a8, Garnl3, Ralgps1, ENSMUSG00000085987, Pbx3, Mapkap1, Hspa5, Psmd5, Phf19, Dab2ip, ENSMUSG00000106994, Mrrf, Rbm18, Zbtb26, Zbtb6, Dennd1a, Lhx2, Nek6,
Psmb7, Scai, Ppp6c, Zeb2, Lypd6, Cacnb4, Galnt13, Kcnj3, Acvr1, Upp2, Pkp4, Ccdc148, Marchf7, Ly75, Tank, Fign, Grb14, Cobll1, ENSMUSG00000086881, Csrnp3, Galnt3, Gm28638, Stk39, Spc25, Lrp2,
Bbs5, Ppig, Phospho2, Cfap210, Klhl23, Erich2, Erich2os, Gad1, Gad1os, Dlx1, Dlx2, Gm13663, Itga6, Sp3os, Sp3, Ola1, Sp9, Atp5mc3, Hoxd9, Gm28793, Hnrnpa3, Gm24574, Nfe2l2, E030042O20Rik, Rbm45,
Cwc22, Neurod1, Dnajc10, Zfp804a, Itgav, Timm10, Rtn4rl2, Ptprj, Mtch2, Madd, Acp2, ENSMUSG00000086206, Ddb2, Arfgap2, Lrp4, Arhgap1, Zfp408, Harbi1, Atg13, Ambra1, ENSMUSG00000075036, Mdk, Creb3l1, Phf21a, Slc35c1,
Prdm11, Tspan18, Alx4, Gm13889, Mir129-2, Mir129b, 2810002D19Rik, Api5, Lrrc4c, Traf6, Prr5l, Commd9, Fjx1, Slc1a2, Apip, Pdhx, Cat, Abtb2, Caprin1, Lmo2, Fbxo3, 4931422A03Rik, Cd59a, D430041D05Rik, Tcp11l1,
Depdc7, ENSMUSG00000098946, ENSMUSG00000099166, ENSMUSG00000099243, Wt1, Wt1os, ENSMUSG00000098459, Rcn1, Pax6, Mpped2, Arl14ep, Gm20638, Gm45346, Ccdc34, Nop10, Slc12a6, ENSMUSG00000096764, Katnbl1, Emc7, Fmn1, Arhgap11a, Aqr, Zfp770, Srp14, Bmf,
Pak6, Ankrd63, Inafm2, Rpusd2, Knl1, Gchfr, Dnajc17, Zfyve19, Dll4, Chac1, Oip5os1, Nusap1, Oip5, Itpka, Ltk, Rpap1, Tyro3, Gm28042, ENSMUSG00000087458, Jmjd7, Ehd4, Zfp106, Snap23, Haus2, Lrrc57,
Cdan1, AV039307, Ttbk2, Mapda, Lcmt2, Trp53bp1, Ppip5k1, Pdia3, Catsper2, Frmd5, Ctdspl2, Mageb3, Gatm, Slc30a4, Bloc1s6, Bloc1s6os, Sema6d, Dut, Fbn1, ENSMUSG00000053615, Cep152, ENSMUSG00000098024, Ncaph, Itpripl1, Snrnp200,
1810024B03Rik, Stard7, ENSMUSG00000103957, Nphp1, Anapc1, Tmem87b, Chchd5, ENSMUSG00000085485, Sirpa, Stk35, Gm24451, Idh3b, Ebf4, Cpxm1, Ptpra, Mrps26, 4930473A02Rik, Lzts3, Ddrgk1, Itpa, ENSMUSG00000084694, Dnaaf9, Spef1, Cdc25b, Mavs,
Smox, Prnp, Prn, Rassf2, Slc23a2, Gm14051, Pcna, ENSMUSG00000087377, Bmp2, Ankef1, Mkks, Slx4ip, Gm56450, Btbd3, Ism1, ENSMUSG00000085071, Ndufaf5, Esf1, Flrt3, Ovol2, ENSMUSG00000084837, Polr3f, Dzank1, Kiz, ENSMUSG00000086509,
Nkx2-2, Nxt1, Cst3, Syndig1, ENSMUSG00000074737, Zfp1001, 3300002I08Rik, Acss1, E130215H24Rik, Vsx1, Pygb, Abhd12, Nanp, Tmem74b, Psmf1, Rspo4, Srxn1, Tcf15, Tbc1d20, Trib3, 6820408C15Rik, Zcchc3, Mcts2, Id1, Bcl2l1,
Dusp15, Ttll9, Xkr7, Tm9sf4, Pofut1, Plagl2, Kif3b, Nol4l, Commd7, Dnmt3b, ENSMUSG00000079000, Efcab8, Actl10, Rpl5-ps2, Eif2s2, Dynlrb1, Map1lc3a, Ggt7, Acss2, Gss, ENSMUSG00000085010, Mmp24, Mmp24os1, Eif6, Gm16098,
Uqcc1, Ergic3, 6430550D23Rik, Spag4, Rbm39, Epb41l1, Gm14169, Myl9, Mtcl2, Samhd1, Src, Actr5, Ppp1r16b, Mafb, Plcg1, Zhx3, Ptprt, 9430021M05Rik, L3mbtl1, Ift52, Oser1, ENSMUSG00000099632, Serinc3, 0610039K10Rik, Pkig,
Ada, Rims4, Tomm34, Dbndd2, Pigt, Ube2c, ENSMUSG00000086453, Snx21, Zswim1, Pltp, Zfp335, Zfp335os, Slc35h1, Zfp334, Zmynd8, Ncoa3, Gm11464, Prex1, Trp53rkb, Znfx1, Zfas1, Gm25878, ENSMUSG00000098430, Kcnb1, 1110018N20Rik,
Ptgis, B4galt5, Spata2, Ube2v1, ENSMUSG00000085914, Gm20431, Peds1, Adnp, Mocs3, Dpm1, ENSMUSG00000093752, Kcng1, Atp9a, Zfp64, Zfp217, Pfdn4, Gm16796, Mims2, Rtf2, LOC118568483, Tfap2c, Gm20490, Pmepa1, Pmepa1os, Npepl1,
Gnasas1, ENSMUSG00000098342, ENSMUSG00000098535, Ctsz, Atp5f1e, Prelid3b, Osbpl2, Adrm1, Lama5, Mir3091, Cables2, Slco4a1, Mrgbp, Col9a3, Tcfl5, Gid8, Slc17a9, Mir124a-3, ENSMUSG00000098051, Arfgap1, Chrna4, Kcnq2, Rtel1, Abhd16b, Tpd52l2,
Samd10, Sox18, Tcea2, Pcmtd2, ENSMUSG00000083397, Pex2, Pkia, Hey1, Mrps28, Tpd52, Zbtb10, Pag1, Fabp5, Zfand1, Lrrcc1, Bhlhe22, Armc1, Mtfr1, ENSMUSG00000082766, Gyg1, Gm37136, Nlgn1, ENSMUSG00000074664, Spata16, Ghsr,
Fndc3b, Pld1, Tnik, Egfem1, Mecom, ENSMUSG00000065361, ENSMUSG00000102505, Mynn, Lrrc34, Lrriq4, Phc3, Zfp639, Mfn1, Gnb4, Actl6a, Usp13, Ttc14, Dnajc19, Sox2, Gm42693, Atp11b, Dcun1d1, ENSMUSG00000085655, Acad9, Zfp267,
Exosc9, Bbs7, Cetn4, Bbs12, Gm43439, Fgf2, ENSMUSG00000054779, Afg2a, Nudt6, Gm5148, Ankrd50, Intu, Slc25a31, Hspa4l, Mfsd8, Gm2011, 2400006E01Rik, 2610316D01Rik, Gm31415, Pcdh18, Setd7, 5031434O11Rik, Gm38200, Maml3, Gm20402,
Cog6, Lhfpl6, Gm42901, Frem2, Ufm1, ENSMUSG00000104831, Supt20, Smad9, Rfxap, Sertm1, Spart, Dclk1, Nbea, Wwtr1, Rnf13, 1700007F19Rik, ENSMUSG00000104586, B430305J03Rik, Arhgef26, ENSMUSG00000103502, Dhx36, Miso1, Gmps, Mir8120, Lekr1,
Shox2, Rsrc1, Mlf1, Rarres1, Schip1, 1110032F04Rik, Gm17641, Ift80, Smc4, Kpna4, Serpini1, Pdcd10, Platr10, Rapgef2, 6430573P05Rik, Etfdh, 4930579G24Rik, Tmem144, Gria2, Glrb, Gucy1b1, Map9, Mnd1, Trim2, Fhdc1
